Gene list: Pituitary Neoplasms
Species: Homo sapiens
Database: Enrichr library DisGeNET
Set type: genes associated with a disease
Resource: https://www.disgenet.org

Genes (295):
ABCB1, ACVR1B, ACVRL1, ADCY1, AGTR1, AHR, AHSA1, AIMP2, AIP, AKAP4, AKT1, APRT, ARSF, BAX, BCL2, BCL2L11, BMI1, BMP4, BRAF, BRD2, C1QL1, CASP3, CAT, CCDC54, CCN5,
CCNB2, CCND1, CDH1, CDH13, CDK1, CDKN1A, CDKN1B, CDKN2A, CDKN3, CETN2, CETN3, CGB3, CGB5, CGB8, CHGA, CHGB, CIB1, CNC2, CPAT1, CRB1, CREB1, CRH, CRK, CRP, CSH1,
CSH2, CTBP1, CTSB, CTSL, CUL4A, CXCL12, CXCL8, CXCR4, CYP2D6, DAP, DCTN6, DDR1, DHCR24, DIO1, DIO2, DLK1, DNMT1, DRD2, E2F1, E2F3, EGF, EGFR, EPHB2, EPS8, ERBB2,
ERF, ERGIC2, ESPL1, ESR1, ESR2, EZH2, FGF13, FGF2, FGF4, FGFR2, FGFR4, FLT1, FOLR1, FOXM1, FST, FZD6, GADD45A, GADD45G, GAL, GALR1, GALR3, GAPDH, GDE1, GFAP, GH1,
GH2, GHR, GHRH, GHRHR, GHS, GHSR, GNAS, GNRHR, GPR101, GRAP2, GRK2, GRP, GSM1, GSTM1, GSTP1, GTPBP4, HCAR3, HDAC11, HIF1A, HMGA1, HMGA1P6, HMGA1P7, HMGA2, HNF1A, HPSE,
HSD11B1, HSD11B2, IFI27, IFN1@, IFNA1, IFNA13, IFNA17, IFNA2, IFNG, IGF1, IGF1R, IGSF1, IL6, IL6R, INS, KDR, KISS1, KISS1R, KLF10, KLF6, KLK1, LBX1, LEP, LEPR, LGALS3,
LIF, LRIG3, MAP2, MAP3K8, MAPK1, MAPK14, MAPK8, MDM4, MEG3, MEN1, MGMT, MIR106B, MIR107, MIR122, MIR132, MIR141, MIR143, MIR145, MIR150, MIR15A, MIR16-1, MIR200C, MIR21, MIR26B, MIR655,
MMP2, MMP9, MPC2, MSH2, MTA1, MTOR, NCAM1, NDUFAB1, NES, NEUROD1, NGF, NKX2-1, NME1, NR0B1, NR3C1, NR5A1, NTRK1, OGN, PAM, PBX1, PCNA, PENK, PGK1, PIK3CA, PIK3CB,
PIK3CD, PIK3CG, PITX1, PLAGL1, POLD1, POLDIP2, POMC, POU1F1, POU2F1, POU4F1, PPARG, PPY, PRDX2, PRKACA, PRKAR1A, PRL, PROM1, PROP1, PSMD4, PSMD9, PTEN, PTGS2, PTK2B, PTTG1, PTTG1IP,
PYGM, RAB18, RB1, REN, RET, RIMS2, RNF19A, RUNX1, RUNX2, RWDD3, S100A10, S100A4, SAI1, SCGB1D2, SCGN, SDHC, SDHD, SEMA6A, SETD2, SFRP2, SFRP4, SHH, SKP2, SLC20A1, SLC22A1,
SLC2A2, SLC5A5, SLC8A1, SLPI, SMARCB1, SMS, SOCS1, SOX2, SOX5, SPA17, SRSF1, SST, SSTR1, SSTR2, SSTR5, STAT3, STS, SULT1E1, TBXAS1, TFAM, TFAP2A, TGFB1, TGFB3, THRB, TICAM2,
TLR4, TMED7, TMED7-TICAM2, TNF, TOP2A, TP53, TP63, TRH, TRHR, TTF1, TWSG1, VEGFA, VEGFC, VWF, WEE1, WIF1, WNT4, XPR1, ZACN, ZNRD2
